Organism: Caenorhabditis elegans
Source: Alliance of Genome Resources disease annotations
Evidence codes: IEA electronic annotation

Associated genes (1):
- abt-2 (ABC transporter domain-containing protein): implicated via orthology, IEA based on ABCA4 (Hsa)

Disease: age related macular degeneration 2
An age related macular degeneration conferred by variation in the ABCA4 gene on chromosome 1p22.
Identifier: DOID:0110015
Synonyms: age related maculopathy 2; ARMD2
Parent terms: is a age related macular degeneration
